GOBP_REGULATION_OF_VIRAL_LIFE_CYCLE
Mus musculus, MSigDB 2026.2.Mm, GO biological process

regulation of viral life cycle

Exact source: GO:1903900

Members (115):
Acp2 Adar Adarb1 Aicda Apobec3 Ark2n Axl Banf1 Bcl2 Bsg Bst2 Ccl5 Cd209a Cd209c Cd209e Cd4 Cd74 Ch25h Clec4g Cnot7 Csnk2b Ddb1 Ddx3x Ddx5 Dicer1
Eif2ak2 Fam111a Fkbp6 Fmr1 Furin Gbp7 Gm11772 Hacd3 Hmga2 Hmgb1 Hs3st5 Ifi207 Ifih1 Ifitm1 Ifitm2 Ifitm3 Ifitm6 Ifitm7 Ifnb1 Ifnl3 Ilf3 Inpp5k Isg15 Isg20 Kpna2
Kpna6 Lamp3 Larp1 Lgals1 Ltf Mavs Mir24-1 Mir24-2 Mir378a Mir93 N4bp1 Nectin2 Notch1 Nr5a2 Oas1a Oas1c Oas1d Oas1e Oas1f Oas1h Oas2 Oas3 Oasl1 Oasl2 P4hb
Pde12 Pkn2 Plscr1 Ppia Ppid Ppie Ppih Prox1 Rad23a Rnasel Rsad2 Setdb1 Shfl Slpi Smpd1 Srpk1 Srpk2 Stau1 Tarbp2 Tmem39a Tmprss2 Tmprss4 Tnf Top2a Top2b
Trim11 Trim15 Trim25 Trim28 Trim38 Trim6 Trim62 Tsg101 Tyro3 Vapb Vps37b Vps4a Zc3hav1 Zfp809 Znfx1
